# 5'-flap endonuclease activity (GO:0017108)

Organism: Homo sapiens
Source: miEAA, GO Annotations indirect mature

microRNAs (135):
- hsa-miR-1200
- hsa-miR-3178
- hsa-miR-6785-5p
- hsa-miR-7160-5p
- hsa-miR-4257
- hsa-miR-2467-3p
- hsa-miR-3612
- hsa-miR-548c-3p
- hsa-miR-98-5p
- hsa-let-7g-5p
- hsa-miR-34a-5p
- hsa-miR-1229-3p
- hsa-let-7f-5p
- hsa-miR-6799-5p
- hsa-miR-548g-3p
- hsa-miR-192-5p
- hsa-miR-6499-5p
- hsa-miR-2114-3p
- hsa-miR-4728-5p
- hsa-miR-651-3p
- hsa-miR-3689c
- hsa-miR-6807-5p
- hsa-miR-875-5p
- hsa-miR-3157-3p
- hsa-miR-3692-3p
- hsa-miR-628-5p
- hsa-miR-455-3p
- hsa-miR-6884-5p
- hsa-miR-4324
- hsa-miR-6888-5p
- hsa-miR-215-5p
- hsa-miR-377-5p
- hsa-miR-652-3p
- hsa-miR-6720-5p
- hsa-miR-661
- hsa-miR-485-5p
- hsa-miR-544b
- hsa-miR-548n
- hsa-miR-548av-3p
- hsa-let-7e-5p
- hsa-miR-378a-5p
- hsa-miR-665
- hsa-miR-7106-5p
- hsa-miR-7851-3p
- hsa-miR-4793-3p
- hsa-miR-7152-5p
- hsa-miR-6076
- hsa-let-7c-5p
- hsa-let-7i-5p
- hsa-miR-7162-3p
- hsa-miR-30b-3p
- hsa-miR-6499-3p
- hsa-miR-6789-3p
- hsa-miR-6780a-5p
- hsa-miR-3144-3p
- hsa-miR-155-5p
- hsa-miR-193b-3p
- hsa-miR-4795-5p
- hsa-miR-6511a-5p
- hsa-miR-885-5p
- hsa-miR-3689a-3p
- hsa-miR-6823-3p
- hsa-miR-650
- hsa-miR-4668-5p
- hsa-miR-4251
- hsa-miR-6770-5p
- hsa-miR-30e-5p
- hsa-miR-7703
- hsa-miR-4426
- hsa-miR-3689b-3p
- hsa-miR-610
- hsa-miR-876-3p
- hsa-miR-8055
- hsa-miR-8054
- hsa-miR-1910-3p
- hsa-miR-3929
- hsa-miR-6086
- hsa-miR-6883-5p
- hsa-miR-149-3p
- hsa-miR-508-5p
- hsa-miR-4762-5p
- hsa-let-7b-5p
- hsa-miR-6797-3p
- hsa-miR-3192-5p
- hsa-miR-6779-5p
- hsa-miR-18b-3p
- hsa-miR-3613-3p
- hsa-miR-183-5p
- hsa-miR-24-3p
- hsa-miR-3074-5p
- hsa-miR-6729-5p
- hsa-miR-4486
- hsa-miR-324-3p
- hsa-let-7a-5p
- hsa-miR-6719-3p
- hsa-miR-375-3p
- hsa-miR-323a-5p
- hsa-miR-4458
- hsa-miR-4293
- hsa-miR-6849-3p
- hsa-miR-4649-5p
- hsa-miR-940
- hsa-miR-4478
- hsa-miR-5584-5p
- hsa-miR-5700
- hsa-miR-4284
- hsa-miR-6516-5p
- hsa-miR-7977
- hsa-miR-6512-3p
- hsa-miR-766-3p
- hsa-miR-202-3p
- hsa-let-7d-5p
- hsa-miR-1827
- hsa-miR-4668-3p
- hsa-miR-548av-5p
- hsa-miR-5002-5p
- hsa-miR-605-5p
- hsa-miR-18a-3p
- hsa-miR-1199-3p
- hsa-miR-548an
- hsa-miR-3675-3p
- hsa-miR-5087
- hsa-miR-4500
- hsa-miR-4684-5p
- hsa-miR-548k
- hsa-miR-889-3p
- hsa-miR-140-5p
- hsa-miR-490-3p
- hsa-miR-1273h-5p
- hsa-miR-4662b
- hsa-miR-6124
- hsa-miR-6800-3p
- hsa-miR-939-3p
- hsa-miR-1253
- hsa-miR-4647
